Transcription factor: SCML4 (Scm polycomb group protein like 4)
Species: Homo sapiens
Database: ChEA3 tissue library, breast
Content: genes co-expressed with the factor in samples of this tissue

Co-expressed genes (300):
ATP5MGL NIBAN3 RP11-307A17.2 ATP5F1AP10 FCRL2 ANKRD44 TMEM236 RP11-809N15.3 IKZF3 ZNF585A SNX20 SLC4A5 TCEANC2 TNFAIP8 RP11-169L17.3 UNC80 KLRD1 FAM221A RGR ZNF483 GALR1 DCDC1 C2orf81 ARHGAP15 RNF125
CFLAR ZNF605 VAV1 RP5-1198O20.5 CD38 ZNF383 HELB LAT2 FGF13 JAK3 BEST1 PSPN NLRC3 ZNF345 DRAXIN HTR3B SIGLEC8 OR7D2 ACOT11 NCKAP1L ASPA ZNF321P SLFN12L UNC13C RP11-551L14.4
PPP5D1P SPATA6L RCSD1 CYB5R4 SLC35E3 DOCK8 CORIN ZNF154 MCF2L2 RP11-111M22.2 GADL1 RP11-455G16.1 ZNF519 RP3-499B10.3 TEX9 CA5A SULT1C5P AP4S1 LRRC34 FCRL1 HSD17B2 CCDC30 FAM78A ADCY2 TOGARAM2
AICDA PLA2G4C CFAP97D1 RP11-44F14.1 ORAI2 TMC2 MTO1 ZNF670-ZNF695 MYH7B CCDC125 ZNF829 INSL6 SERPINA10 OLA1P3 ACBD7 DYNAP RP11-58E21.1 DLEU1 STK33 CTCFL CTC-539A10.7 ZNF891 SLC36A2 RP11-89K11.1 TRIM69
ZBTB8B SEC14L6 ADAM28 CD6 METTL21A ACSBG1 CUBN HAMP C8orf34 RP11-346I3.2 EYS LYRM7 UTS2B MBD5 HLA-DQA1 CLEC2D PRDM7 DAPK2 AC008072.1 TCAF2 FAM153B ZNF445 CRYBB2P1 MYLK3 FAM124B
RPS6KA5 CACNB4 CCDC169 TTC34 CCR4 CYB5R5 DNAAF1 FCRL5 ST8SIA5 ZNF506 C2CD3 CASP10 SCN3B ABRAXAS1 LMNTD1 LINC02210 ATXN3 ATF7IP2 AC156455.2 ZNF793 CTD-2192J16.17 GSG1 NPHS1 RP11-153M7.3 PATE4
ATP10B EFCAB5 SCN10A LINC00680 ZNF225 ZNF568 FCAR APOBEC3D FAM47E CYP3A5 NPFFR1 SETDB2 AP006285.1 AP006285.2 RP11-286N22.8 FRMPD1 RDH16 MEI1 ZNF791 YWHAQP5 RP11-226E21.4 ARL17B PTPN7 CHST12 RILPL2
EFCAB11 SLC25A45 TAC4 CACNG2 STAR FBXO40 ZNF677 WTIP TYW5 PABIR3 LDHAL6CP KLHL6 LRRC19 DACT3 ZNF490 TPH2 PARP15 LAIR1 CHP2 KCNV1 CABP1 ANKLE1 GLIPR1L2 C12orf76 IGSF6
ZNF831 SNX29P2 DRC8 ZNF556 HTN1 PYHIN1 ZKSCAN3 SMG1P7 C4BPB TAF8 SIGLEC10 RP11-536P16.5 NMNAT1 ERVW-1 CECR7 PLCXD1 ZNF347 POU5F2 LILRA5 KCNE1 THAP6 ACSF3 HSP90AB7P ATCAY ZNF471
CATSPER2 DDX25 AP002962.1 ST18 LRRC57 TCF23 OR7E94P ANKRD36BP2 DISC1 CA5B CHST6 ZNF774 APOBEC3G PIGB FUT1 WDPCP NANOG IDO2 TMEM116 NOS1 SLC24A4 SIRPG HYKK DNAL1 CYP17A1
SLC16A10 ZNF397 ZFP14 AC007040.11 FAM221B CIBAR1P2 TBC1D27P ZNF559 UBOX5 RAD9B ALG11 SLC26A8 RP1-274L7.4 ACTG1P9 ZNF589 CTD-2311M21.2 MAPKAPK5 CCL16 C2orf92 ZNF566 AGBL1 DMAC2L SMIM31 INO80C CIITA
ZNF674 IZUMO1 WDR93 CFAP221 GUSBP4 GPX5 CARD8 BCO2 NR5A2 ZNF835 MSANTD1 CD8A GVINP1 IL12RB1 CFAP69 CCDC148 ZNF765 GPR82 AC007395.4 ZNF562 AKNA TBC1D32 LRRC28 DHODH CD84
